AFF1 (ALF transcription elongation factor 1)
Homo sapiens, ChIP-Atlas target genes

Method: ChIP-seq peaks within 1 kb of the transcription start site, averaged over public experiments; at most 1,000 genes are listed

Genes ranked by mean peak score (1000):
NPAS4 UCKL1 MTRNR2L8 MTRNR2L2 FEM1A XKR7 BOD1 HTR5A IFRD2 PANK4 WDPCP MDH1 PHLPP1 AHCTF1 TBX6 TSNAXIP1 RANBP10 PEMT ST3GAL2 UNK DDX23 NUDCD1 PRCC DERL1 PAFAH2
GSPT1 RALBP1 TIMM21 FBXO15 JMJD1C FLT3 CCDC146 DESI2 WBP2 VCPIP1 C8orf44-SGK3 VPS50 HEPACAM2 TPGS1 HIKESHI TCF12 LCORL CYB5R4 CRTC2 H1-2 SYNGR4 CALCOCO1 CHMP4B ZCCHC8 RANGAP1
BANP SMPD3 SCNM1 LYSMD1 TTC13 FIS1 ING3 WNK1 SYT5 KBTBD6 NPRL2 CYB561D2 AKIRIN2 C1orf159 AP2S1 SOX6 C11orf58 TMTC3 CEP290 ZFYVE1 INTS9 HMBOX1 BTRC CLPB PPRC1
SENP6 ZNF444 RAB29 RPIA SAP30 BUB3 GTF2H4 SNX16 FBXO48 APLF TMEM245 TMEM115 SIRT4 RIC8B ZRANB3 R3HDM1 DNM1L FAM222A VIPAS39 AHSA1 PNKD TFPT SLC4A2 PRPF31 CDK5
RGPD2 COPS7B ADSS2 RGPD1 USP48 CIC IFTAP H4C15 H4C14 AAMP MBNL1 USP31 TCEA2 GPBP1L1 PTCD3 POLR1A RAD52 ZDHHC14 SNAP25 B3GALNT2 WASF1 TTC33 HSPH1 CNPY2 PHB1
IRAK3 FBXW11 MRPL34 BCAT1 DNAAF3 DNAJB12 DCAKD TSSC4 NOS3 PHF12 CALR3 C19orf44 AHCYL2 CXXC1 H1-4 MMACHC CCDC163 SEL1L THRAP3 INVS ERP44 SETMAR ZNF337 REEP3 H1-3
RTEL1 FTL TRAF7 DYNC1I2 MGRN1 CA11 CEP128 SEC11C FCSK SUGP1 MAU2 SMARCAL1 SESN1 MITF POLK CERT1 RPL18A H4C11 ELOC GLRA1 NMT1 TMEM69 SMIM13 LARS1 ADO
QTRT2 CCDC191 MICOS13 HSD11B1L ZNF331 ZMAT5 UQCR10 ATL3 ZSWIM9 LIG1 WDR87 SIPA1L3 PHF13 CELSR3 MRPL24 PPP1R13L POLR1G LTA4H ACTR1A RPP40 NUDT13 ZNF32 TMEM160 UBQLN4 LAMTOR2
CCDC90B PDE6D SNAPC3 SUFU KBTBD7 BIRC5 ZNF56P CTDP1 STK17A SLC35B4 H2BC5 CDC40 AMD1 TFEB ZNF225 VRK1 ITPR1 H3C2 GGPS1 ARID4B THYN1 ACAD8 PA2G4 LUC7L JOSD2
HSPA13 RPGRIP1L FTO ORMDL3 RBL1 IFRD1 SYT3 TRAPPC3 L1CAM H4C12 H2AC11 ZSWIM8 CAPN15 UBR2 ANXA4 AAK1 DFFA MPI WDR74 CTU1 SCAMP4 ADAT3 TMEM258 FEN1 H2BC11
FASTKD1 CHCHD3 SERPINI1 PDCD10 GPT2 CEP170 VAPA CDK19 PPP1R12B KMT2A ZFP91 CACNG7 PROM1 HIPK3 LEMD2 RPL32 TMEM59 RC3H2 CAPN10 GPR137 MED15 AMMECR1L CEP97 PES1 IQSEC3
ZFYVE19 DNAJC17 TRAK2 STRADB ZSCAN22 SLC29A2 MAF1 REXO2 ZCCHC7 C1orf174 KATNAL1 ABCF2 RNF187 CCP110 CREBL2 SCAF1 PGM2L1 GATB MAP3K20 KMT2B CIAO2A ZSCAN5A PRKCI YWHAG MARS1
ARHGAP9 CAMK2D C19orf53 USP35 KCTD21 SYMPK VKORC1 GTF2I FH HBP1 C9orf85 ABHD17B ZC3H12C CFAP95 ZNF37A MAD2L1BP SDCCAG8 CNIH4 ZW10 TAF6 CNPY4 NCLN HIF1A SMC4 SLC9B2
IZUMO1 NUTF2 TNFAIP1 IFT20 H2BC21 H2AC20 NSMAF METTL3 DUS3L STAU1 STK25 TAPT1 PEX26 TMEM109 FOXA3 ARAP2 TIAL1 CDC25A MEF2C CPLX2 ATP5PO PPP1R12C RIOK2 CAND1 WRAP53
TP53 FAM193A CENPT MTRF1 GALM CDK14 BRMS1L ALG14 PPP3CC DGCR8 FAM185A RAB30 CDCA7 RAB1A DGAT1 RAPGEF1 WDR46 PFDN6 NR3C1 GNAQ PROSER3 CSDE1 CCDC124 FBXO9 FNTB
ATG4C AP2M1 FYCO1 KIF20A BRD8 GPANK1 CSNK2B PREPL CAMKMT SLTM ZNF749 NTAN1 LPXN MACC1 ABCB8 OGDH HTRA2 INPP5B TMEM117 GTPBP2 H2AC21 CSRNP2 EMSY SLC25A23 PHF5A
ACO2 RNASEH2C STARD10 BUB1B EHMT2 C2 CLEC16A CCL28 LZTR1 TOMM40 NOP14 GRK4 NOCT MAP3K5 NUTM2E N4BP2L2 BCORL1 ZNF133 RPL23A ARPP21 GPKOW RABAC1 RBM6 ZNF354B HSP90B1
ZNF181 FBXO46 TFAP4 PHF23 CWC22 CNOT4 NAA38 MTM1 SLC38A9 CDK8 KLLN COX7C IRF2BP2 ARHGEF6 FAM168A APBB1IP NEDD8-MDP1 NEDD8 GMPR2 UFD1 CDC45 DNAJA3 CTF1 CEP57L1 PTEN
CYB5D1 BANK1 ATP5MF-PTCD1 ATP5MF CCPG1 PIERCE2 TLE4 C19orf81 DDX49 COPE ZNF226 ZNF140 PABPC1 PRSS12 ZNF436 FBXL19 UBE2V1 H2BC18 ATP5F1D ZNF189 MRPL50 ADAM10 LETM1 IFT70B SLC25A19
CHAC2 ZUP1 FDPS PPP2R5A OSTC ZFYVE28 CFAP99 ZNF143 ZNF227 AHCY ZNF420 WDFY2 CDKN1B H3C3 RPLP2 TOE1 MUTYH TMEM43 CHCHD4 AFF1 PBX3 KCTD3 NDUFA2 IK FRMD4B
H3C13 PITPNC1 GUCY1A1 SYPL1 IFT70A KRR1 ZNF565 FKBP5 HEXIM2 RPS13 ZFYVE9 H2BC8 H2AC8 TARBP2 ZNF24 ZNF146 FUT4 ZNF224 MAX PUS3 DDX25 GPR108 SLC7A6OS PRMT7 SCAMP3
ASF1A ESCO2 FTSJ1 LIN37 GTPBP3 COX18 ZNF473 VRK3 ARID2 FAM227B DTWD1 ACP6 CDK6 H4C3 ZNF343 MEN1 ERAL1 NRDE2 SNX17 EIF2B4 VAMP7 SERBP1 RPS6KB2 SATB1 SF3B5
SERP1 EIF2A MIDEAS CCDC117 ZNF500 SELENOT PELI1 PNPLA6 RCN3 DIS3L RNF125 RBM17 EMB POLDIP3 EGLN1 GEMIN6 TIMM22 SKP2 LMBRD2 HPCA HINT1 IWS1 ZNF223 SCAF11 ZNF221
H4C9 ZNF235 ANO6 SFT2D3 FRYL MYB SLX4IP RPS27A CLHC1 HES3 YBX3 TPD52 SCRIB CDC6 SH2D6 ZNF383 ZNF230 CDKN2C ARID1B ZNF155 FOXP1 SRSF11 TRIM23 TRAPPC13 SHLD3
EEF1A1 GINS3 PTBP1 RDX RNF220 SCRT1 CPEB2 IRF3 BCL2L12 HTR1F SLC71A1 ENOX2 PRKCSH ODAD3 GFUS FBXL5 PCM1 NFE2L2 PARP15 GALNT7 NKIRAS1 TXNDC15 ELF1 TERF2 MED13L
ZNF350 DIMT1 MCU PANK3 H2AC19 H2AC18 GCLM ZMYM6 GSK3A ANO8 REV3L MAMSTR SPEN PAK2 PSMA1 CLP1 RAB7A HMGB1 GNB4 RPL15 H3C8 IFT80 H3C15 H3C14 WDR81
RPS26 ARID5B MED11 FBXO11 SLC3A2 TTPA OTUD4 RPL36AL MGAT2 ZNF782 ATP1B3 SGK3 TCP1 FAIM SIRT2 NFKBIB EBF1 RFX7 TOP2B SUCO H1-5 NUCB1 ZBED11 CRTC3 COA3
CNTD1 H2BC4 H2AC6 WBP4 THUMPD2 KPNA3 MRPL18 TBC1D8B PRMT6 ZNF184 METTL26 MAPK8IP2 ABCC5 C12orf43 NCOA3 RAB37 ZNF573 BAG2 CNOT1 GPCPD1 HIRIP3 KDM1A CGAS ARMH3 BICD2
SYK H2BC12 H2AC12 EIF3D RAD51 SOD2 STRIP1 ASPH ARL6 MSL2 TSC2 NTHL1 PSMG2 CEP76 TSACC CCT3 PRDM2 RESF1 CITED2 DNAJC18 PDE7A ZNF79 ITGA4 ANXA2R ATP11B
DERA CDK5RAP2 MEIS1 CARNMT1 MRPL54 APBA3 STK17B SMAD1 BORCS5 PPIP5K2 GIN1 UBE2J1 PDS5B LRRC8C SNX25 KCMF1 CFL1 XPO6 POLR2J3 HNRNPF SSBP2 CBFB SELENOI HMGA2 ADGRF3
TADA1 TPR ODR4 DRC8 ACSL3 H2BC17 H2AC17 DMTF1 WTAP BCL7A VRK2 RNF169 RAD51AP2 EZH2 MOB4 INSM2 ZNF605 SEC31A HENMT1 RNF103-CHMP3 RMND5A GDAP1 ZNF527 RGL1 LRRFIP2
ZNF74 GABPB1 VPS54 ZNF169 HECTD1 PDE3B TNFAIP8 PHIP RALGAPA2 CMPK1 EPHA10 C21orf91 H4C1 H3C1 PAXBP1 PTBP3 GTF3C2 IMMP2L UCK2 LEMD3 ZNF570 TMEM65 TTC21B DNM2 ZNF451
NOP16 LEF1 HIGD2A ANKRD26 GAB1 SST SEPTIN9 TMEM102 ITPR2 USP47 ADK OTUD1 C2orf42 RPAP2 GLMN ETS2 BCAS4 ZNF354A EGR1 ARPP19 ZNF569 PIM1 MACROH2A1 ZNF200 ZNF649
ZMYND11 SMARCA5 ARID5A RWDD1 TMEM68 TGS1 P4HA1 NAA16 TMED5 CCDC18 ZNF217 AIRIM SLC39A8 PRKCE DPY19L4 EEA1 SP7 NFATC3 F2RL3 BAZ2B H4C8 ESYT2 ITSN2 ASXL1 CPSF6
CBX1 FAF1 PABPC4 TOR2A TMEM186 PMM2 IRF1 METTL8 DCAF17 JTB BORCS7 SLC20A1 FAM228B PXT1 KCTD20 ZNF850 GALNT2 KANSL1 TRIP4 MED23 TUBA1B RBM48 PEX1 ZNF280D STT3B
NICN1 CD38 SRRM2 TRMT1L SWT1 DOCK8 MTHFD2L CDCA8 ABCB10 FHIP2A TSEN54 CASKIN2 PEX3 ADAT2 CNIH1 TMEM131 ANP32E MRPL45 ATXN7 TOR1A RCC1 STAMBPL1 CCDC88A MXI1 STIM2
MCL1 SERTAD3 SECISBP2L H3C4 ZNF639 H4C5 NOC2L MRTO4 EMC1 AKT1S1 PSPC1 MYL12A SIAH2 DOCK7 LARP1B ATAD2 NIPBL PHF10 ZNF583 TGFBR2 TIMM13 H2BC13 H2AC13 DAAM1 WRNIP1
BTG1 SOX4 ZNF326 CTBP2 ZBTB35 RANBP9 PAN3 HSPA5 HACD2 HADH CTCF PCNX4 TRA2B CCDC174 UBXN4 C5orf24 RNF135 NFKB1 KLHL20 SNRPD3 GUCD1 ZBED5 BICD1 CLEC14A POLE3
C9orf43 SRSF2 MFSD11 KDM3B CSNK1G3 MLH1 EPM2AIP1 PPP2R5C TNPO1 DYNC2I2 CLDND1 TBC1D17 CUL1 DYRK1A MRPS11 MRPL46 DSE HNRNPD PTGES2 PRAG1 HAUS6 GLG1 TM9SF4 GDI2 DUSP1
CCDC7 DENND1B UBXN2A LYN IGSF8 C2orf69 RIPOR2 EIF5B AKAP1 VEZT FGD6 CHD2 GTF3C6 ZBTB4 POLR2A PM20D2 ZNF428 H3C10 CD109 RPLP1 VWA8 ASAH1 RMI1 HNRNPK H3C11
